GO term: polynucleotide 5'-phosphatase activity
Species: Schizosaccharomyces pombe
Database: Gene Ontology annotations
Description: Catalysis of the reaction: a 5'-phosphopolynucleotide + H2O = a polynucleotide + phosphate.
Identifier: GO:0004651
Parent terms: is a phosphatase activity
Child terms with annotated genes: mRNA 5'-diphosphatase activity (1); mRNA 5'-triphosphate monophosphatase activity (1)
Aspect: molecular function
Evidence codes: IBA biological aspect of ancestor; IEA electronic annotation

Genes annotated directly (1):
- pct1 (RNA 5'-triphosphatase): enables, IEA; IBA

Further genes annotated to more specific terms (1):
din1
